PD005017
Homo sapiens, Probes & Drugs

Targets (4):
- FTL (ferritin light chain): biochemical pActivity 4.45
- HTT (huntingtin): biochemical pActivity 5.25
- LMNA (lamin A/C): biochemical pActivity 4.45
- RORC (RAR related orphan receptor C): biochemical pActivity 4.9
